Organism: Homo sapiens
Source: Harmonizome dataset Klijn et al., Nat. Biotechnol., 2015 Cell Line Gene Expression Profiles
Set type: cell line
Association: gene-cell line associations by differential expression of gene across cell lines
Measurement: gene expression by RNA-seq

High expression (635):
RBBP8, MIR4741, IMPACT, OSBPL1A, CES2, ATP9A, ZDHHC20, RMC1, LOC286190, RIOK3, TRIM7, ST20-MTHFS, MTHFS, ARPIN, SIAE, XKR9, TSEN2, GLB1, LACTB2, THEM6, KCNQ1, LOC100507546, ST20-AS1, MED29, MRPS12,
PPDPF, LGALS4, PKP2, VILL, ATP9B, ZFP64, WNT3, ECH1, PHETA1, CABLES1, GMEB2, NPC1, VSIG10, PANK1, SLC37A4, PLLP, ERN2, ST20, LSR, CHDH, AKAP13, GSAP, YY1, PAK4, MMAB,
TLN2, MGAT4B, SEMA4G, CYSTM1, FCSK, ECT2, SARS2, DLST, ASS1, ACY1, TNNC1, CA13, PYROXD2, TSLIG3C, SP1, ABHD14A-ACY1, SLC33A2, ARPIN-AP3S2, PAF1, SUMF1, BTNL9, LAMA3, TRNT1, AXIN1, TMBIM6,
CMTM6, DGAT1, NOX1, RASSF7, EIF3K, CLN6, SCD, SAMD4B, EFL1, C2orf72, ALG1L1P, RABGAP1, NR1H3, TM9SF3, PLBD1, CMTM4, TMEM129, LINC03040, FGD5-AS1, CARMIL1, IL17RE, ZFP62, ACVR1B, GLYR1, SLC35C1,
EHHADH, TKFC, CHMP3, KCNQ1OT1, MLEC, ZFP41, PLEKHH1, PSEN1, ITPK1, OCLN, CNNM3, ZFAND2B, ENTPD5, POC1B-GALNT4, KLC4, GALNT4, RNF103-CHMP3, IQGAP2, BSG, TST, SACK1E, GLTPD2, AK7, MMP15, CCNB2,
ATE1, FZD5, SLC35D4, HACD3, BPNT2, TMEM38A, ZNF792, ALDH18A1, KLHDC2, SGK2, PCSK6, CADPS2, FHIP1B, ZDHHC3, PLAAT3, MDK, MTMR11, LOC100288846, SH3BGRL2, LOC100506860, CASC2, MCRS1, GATM, TMEM168, DBNDD1,
SRSF8, PTPN9, EFNA2, ACAA1, CFL1, MRPL49, AACS, RMND5B, INTS14, AAGAB, MIR4469, UBAC2, ACOT1, PTPRB, SAMD10, FBXW4, PLEK2, TADA3, GRTP1, TRABD2A, SIGIRR, GALNT12, MAGI1, UNC5CL, EXOC6,
GANAB, CYC1, PDSS1, RAD54B, MACROD1, CAPRIN1, CLDN7, CTDSP1, TACC1, PDCD6IP, RAB11FIP1, SFMBT1, MYL12B, IMPDH1, EHHADH-AS1, RNF170, BRI3BP, IL17D, SLC29A2, PDK2, SFT2D3, MKI67, STK39, CAPNS1, SCAMP2,
EPB41L1, LOC401068, TPT1, ASL, TNFRSF11A, ZMYND15, TSPAN3, PTPRU, ANXA4, GNAS, NR2F6, PLS1, FGFR4, ZNF813, TNIK, LINC00933, MIR762, DNAJC22, SACK1H, GSKIP, NUMB, PATL1, WAPL, PKP4, SUDS3,
CLCN2, LOC100507258, SPTLC1, DENND11, ADCK1, TMEM253, DECR2, LGMN, RALGAPA2, LRP5, PIK3C2B, SPIRE2, CYP51A1-AS1, TMEM41A, SORL1, CTDSPL, DTX4, MLH3, RPS15, TMEM63A, MICAL2, LIPH, TSPAN15, UMAD1, TBC1D2B,
ALG1, MBIP, MUC3B, RPP25, DPY19L4, C3orf52, SLC39A5, LSM4, CDHR5, CYP51A1, SBF2, PIK3C2A, HSD17B4, SGPP2, SPG21, PPP1R3B, MST1R, KAZALD1, NUB1, TMX2-CTNND1, UBP1, DIDO1, LYRM1, DAB2IP, SIPA1L3,
MIR4701, IQANK1, ERBB3, PKP3, DOK4, TIMM10B, POLDIP2, PARP4, LOC730081, FAM234A, YIF1B, CTNND1, HNF1A, MSLN, TRMT11, TMEM45B, AGAP1, KALRN, SH3YL1, CALM1, LMBR1, ZNF219, SMIM19, ZFYVE21, TMEM97,
SURF6, APEH, MARCHF3, ZNF69, ALDH2, PLPP2, ALDH16A1, PCBD1, ENDOD1, ELMO3, SLC10A5, DGAT2, NCR3LG1, ZNF664, ZNF664-FAM101A, SLC24A1, AGMAT, SPATA20, ANO1, NCOA2, HDHD3, GPR35, GPX2, SLC49A4, DRC4, DMTN,
ZBTB42, VPS35, ARID4A, IQCH-AS1, AP3S2, IFT88, RPL8, GMDS, CXCL16, THOC3, LSM14B, INAVA, SLC12A2, LOC100293044, VPS8, ZFPM1, PGP, FGF18, LCOR, AFG3L2, MICU2, MIR4695, AKR7A3, TMPO, ADCY6,
EXOC1, NUCLEOLIN, TSG101, SPR, MORC4, CHID1, HR, C5, ETFB, POLR2M, PTPN4, MYRF, EPHA10, ZNF607, NEMP2, OSBP, MCM4, PIWIL4, URAHP, SPTBN1, RUFY1, MYO5C, CDCA7, SLC41A2, MUC3A,
OSBPL2, B3GNT1, ZBTB14, MLYCD, MARVELD2, OXNAD1, DDAH1, MAML1, CHMP2B, GLYCTK, ABHD15, PARD3B, SPTY2D1, RAP1GAP, RNF141, ATF1, ADCY5, ANKMY2, BPHL, ARHGAP42, TYSND1, AMHR2, TMC4, ZNF573, SLC16A5,
LMAN2, MRPL46, MSRB2, TMCO6, SPPL3, MRPL23, TFAM, ACADS, POFUT1, HPS6, LINC00526, ERG28, ZFP14, NSMCE4A, SRC, KAT5, FGD4, ZMYND11, STK35, GSDMD, LRRC1, HIF1AN, SYCP2, CMTM7, SUCLG2,
PRELID3B, ABHD17C, ERLIN2, SQLE, LOC100128979, SNORA71E, ZBED1, MYOM1, USP28, PRELID1, HMBS, DHCR7, ANXA11, LTC4S, PSMD8, LOC100131132, CAPN1, BIN1, TMEM238, DHRSX, TTLL5, NUBPL, SERPINB1, MECOM, PPP1R12B,
LOC728975, ENC1, FAM86JP, SPINT2, RAET1E-AS1, PAN3-AS1, ESAM, AHCY, ADCK2, NUDT12, NOSTRIN, CEP170B, ARF5, SLC39A9, ACSL5, PDS5B, PXMP2, PCSK7, EIF3C, ARF3, BEND7, ABCC3, ACBD5, ZNF703, RPL4,
PAQR8, PRPF19, C19orf33, MAPK13, SDHA, ZNF688, HIGD2A, SIDT1, FCGRT, VIPR1, IDH3B, LPIN2, NAT10, RAB25, FOXD2, TM9SF2, PSMG2, TAPT1-AS1, STARD10, VPS51, RAB40C, H2AX, ZDHHC5, SUSD1, TMEM139,
PREP, TLNRD1, CIB1, GJC2, ZNF816-ZNF321P, SPHK2, GPAA1, PLCL2, TFDP1, PLPBP, C2orf15, MISP, AP3M2, GCC2, BIRC6, GNB2, RBCK1, RAB20, ST14, CYP3A5, CRLS1, MIR1229, PRDM11, FERMT1, SLC27A3,
DYNLT2B, TRIM41, MAPK3, MTHFD1, HSD17B12, IQGAP3, ETFA, VIL1, PAN3, PEX11G, ACP6, ITPR3, CDC14B, TOR4A, ALDH4A1, SIN3A, SLC35A3, VESTAR, TNK2, SPTLC2, UNG, LNX2, ZNF774, COX4I1, GMDS-DT,
OARD1, SUCLG1, PGCKA1, ZNF440, TICRR, KAT6A, CPT1A, RETSAT, ZNF888, EARS2, CTCF, NOXA1, PDZD8, IMP3, SYTL2, LBX2, MAL2, ATP2C2, MYH14, DCTD, ZNF585B, SLC67A1, TJP3, CST3, ESCO1,
SPRING1, EHF, PARP16, PTPN3, RSPH1, BLCAP, CEP192, STOX1, ZBED5-AS1, GID8, ACTL6A, PKM, ANKS6, GSTP1, LTB, H2AC12, MYORG, MRPL43, LIPT2, KLHL35, RARRES1, SEPTIN8, TMEM106B, ABHD11, GUCY2C,
OSBPL10, LOC100129484, RGS2, RALBP1, NADK2, TP53I11, ZNF148, MUC20, PLEKHA6, OSBPL7, TGFBR2, SH3D19, PTPRH, MIR4641, ZFP36, TASP1, FIZ1, NEO1, EPN1, LOC644656, NDUFB5, PARPBP, NGRN, VAPB, ZNF816,
CNOT6, MRPL11, CEP83, FAR1, PTK6, UNC119B, PLXNB1, CYBA, CHRNA5

Low expression (791):
TUT4, TMEM11, AKAP10, AOC3, SNORA14B, MAP2K3, RAD51C, EMC10, DHRS7B, ARTN, MATK, USP22, NATD1, RND2, TRIT1, LINC00339, RUNDC3A, SNORA69, TFAP2E, IL6R, LINC03124, APOL4, PPP1R27, SLX1A-SULT1A3, MTHFD1L,
RPL36A, PCK2, PSMD12, PRPS1, PRPSAP2, NBEA, GLA, ZNF674, BTBD6, SMAD4, HAUS6, UBQLN2, LRP12, RIC1, LOC100652925, SUPT5H, SYN1, ALDH3A2, MTNAP1, SNORA29, UBE2G2, GNA13, PHEX, TAF13, RAB2B,
BBS7, VCF1, CIMIP2B, ZFR2, RPS15AP10, XPR1, HDAC8, FAM50A, ME2, LOC644936, IRGQ, PAQR3, CDC27, WDR47, SNAPC3, STARD3, SPON2, MT-TH, AMZ1, JMJD6, DNAAF1, IRAG1, VMA21, NKIRAS2, NUMBL,
AK4, APPBP2, RANBP6, CFAP206, RFX3, CCNP, DRP2, ARHGAP30, TVP23B, SEMA6C, VAMP1, PTAR1, COLEC11, SAP30BP, RPL39, AOC2, MOSPD1, NUDT17, GDI1, ZNF286A, DYRK3, KRABD4, PHF6, SMG8, ARFGAP3,
THAP9-AS1, MORF4L2, BTF3L4, FAM234B, RNFT1, SNF8, MIR3917, CCDC62, GTF2F1, AARSD1, APOE, IDS, ATG4A, MED8, PSMD5, CDC37L1, YTHDF2, PLRG1, DYNLT4, C6orf163, KLC3, CCDC71L, GOLT1B, SNORD38A, MIR616,
MEIOC, GCGR, SEC24D, GNRH2, TBR1, ATP10D, VBP1, PQBP1, SRP68, STRADA, PSMD3, YARS1, LINC02693, CNPY4, TSPYL2, EIF1, DNAJC18, PTRH2, RNF24, DEGS1, PLAA, PIP5K1A, NOCT, BSDC1, P3H1,
EIF2B3, RAPGEF4, FJX1, TRAPPC3, SMC5, FERRY3, ZMYM6, SCNM1, PGM2L1, MAGED1, MROH7-TTC4, SUMO2, DPYD, TNFAIP8L2-SCNM1, MAP7D3, BBS9, SLFNL1, UBE2O, ATP8B2, WBP11P1, MT-TW, NHLRC4, C1S, EPS15L1, ERGIC2,
CFAP61, S1PR2, PRDM2, C1orf162, DNAJB4, GNL2, RENBP, RAB9A, CHST12, PTPRS, TTC4, GAB3, CSNK1E, UBE2J2, STAT4, COASY, TXLNA, MCOLN1, HTR2B, LOC284009, FTSJ3, SCPEP1, ZNF655, DCUN1D5, SH3BGR,
LOC100507487, EGF, CREB3L2, PANX2, STXBP5L, TOM1, SNORD10, DAPK3, ANK2, GNA12, LAMP2, FAM186B, HCCS, RPL36A-HNRNPH2, ELOF1, MAP7D1, ZNF385C, UHRF2, ATP6V0B, SEC22B, EMC9, SMTN, NIN, SOD1, ZBTB48,
ZSWIM7, NCDN, COIL, TTC19, TIGD7, HEATR6, NRDC, MAD1L1, WNK1, DNTTIP2, CDK14, PIANP, RPL38, LOC100505620, RHOQ, FAM20A, AP4B1, TSPOAP1-AS1, ARL16, SULT1A3, RRAGA, BRD4, PPM1K, EFNB3, ZNF155,
HYCC1, WDR26, POLR3C, NSUN4, MPP1, NONO, DHX40, UBE2A, CFAP36, PSMC3IP, ECI2, HK1, UTP3, BMP8A, LOC100507460, LINC00641, LSM10, FBXL20, DHX8, WBP2, NAGK, CARD14, DONSON, SLC25A12, SRGAP3,
VWA5A, UBL5, GNL3L, ANKRD13C, RIN3, CFAP96, MAPK7, TEX56P, MRPS23, SELENOM, BBS12, ITGA2B, SNHG16, C1orf52, ALDH8A1, GRIPAP1, PUM3, FOCAD, SNAPC2, ESS2, FTO-IT1, ST3GAL5, CHD8, FGFR1OP2, NPLOC4,
SACS, MTCL3, PACC1, DNALI1, WNT2B, FBXO30, USP32, RLIM, CLEC2D, OTUD5, C11orf58, AAMDC, TFIP11, MDS2, RPS6KB1, NAT9, LOC100379224, C12orf60, GPR162, ACTG1, FOXO3B, CCDC43, SLC9B2, PRKACB, RBMX2,
ABL2, MIR3064, ARMH1, TLR1, QSOX1, OGFRL1, CASC3, AKAP8L, SERPINI1, RNF11, FHL1, PLCB1, TPST2, KATNAL1, APEX2, MRM2, PSMB2, ERCC2, CNN1, LZTR1, GNAO1, SNX27, LIX1L, MITF, MIR4258,
SNIP1, LOC100507156, COPB1, KPNA2, OCLM, MT-TR, HELQ, FBXO44, KIF5A, SMAD9, LOC100093631, NPHP3-ACAD11, AATF, PRKAR1A, LOC100506314, DHDDS, MYBPC2, MMGT1, MXRA7, EID3, SNX8, GNG4, ZNF853, WDR45, EIF3G,
NME1, EFTUD2, IL12RB2, RFNG, MEF2D, AMZ2, PSMC5, GPER1, EXOSC9, TIMM8A, ELOA, RTCA, RUMY4, ZNF652, ID3, SERPINF1, PIN4, MAP2K2, KPNA6, PLIN4, AGPAT4, UTP11, LOX, UROD, SNX11,
WDR44, TOX4, MCTS1, DNAJC6, NOL9, LYPD3, MARK4, COG1, RO60, TRIM62, ST3GAL4, SLC25A14, SNORA48, BTN2A2, PRPF3, PSMD10, ELOA-AS1, APOL2, PPP3CC, FRMD6-AS1, SEC61G, CCDC77, EZH1, GSEC, SNORA44,
ALG13, MSN, RDX, ERCC1, ZNF286B, PET100, ZCCHC17, FOXJ3, SH3GLB1, RPL10, TANC2, FRMD4A, TRPC1, AOX1, MIR632, SYNRG, ZNF224, PRSS53, PLCB2, KLB, PSMA1, TOP3B, ARL4D, RCOR2, EMD,
COMMD1, TRIM54, KIRREL3, B9D1, DYSF, UPRT, NBDY, ACAD11, NEK1, MBTPS2, NMT1, SUPT4H1, HNRNPH2, DBF4B, RAB36, ITPR1, IPO13, CWC25, VKORC1, SNORD1C, SIPA1, VPS18, MAP3K3, LAS1L, GGA3,
FMR1, SLC2A5, TSPAN10, SCARNA12, SNORA71C, SNORD83A, METTL3, RAP2C, TLK2, ADORA2A-AS1, TMEM45A, EDARADD, PIGA, TLCD5, NKAP, DDX47, SLC36A4, IKBKG, SLC38A12, LAMTOR5, ZNF227, SNRPE, CLTC, LRRC17, S100PBP,
SEC31A, SELENOF, NARF-IT1, BCAS2, SNORD83B, GPNMB, RASD2, PARP2, DRG1, SMIM12, DESI1, LOC390806, KCNAB2, ARL2BP, FBXO42, BCAS3, KLHL8, RFLNB, SPECC1L, FTSJ1, MAD2L2, CSGALNACT2, POTEF, ANKRD65, AP4B1-AS1,
PRAF2, PHLDB3, ACLY, GOSR2, ZNF280C, MAP1A, PABPC4, FXN, KIAA1614, LOC145837, CYBC1, MOB3A, PTCH2, PIK3CD, SNORA65, TJAP1, STON1-GTF2A1L, SNORA73B, ICA1L, DUSP10, DDX5, NRXN2, GNA15, FER1L5, SLC39A8,
TAF9B, MYO5A, CD99L2, FAT2, RNF31, GRB2, PRR3, ZNF70, MCL1, SGTB, PSMB5, SUGCT, CNTD1, QTMAN, SNRPD2, ARHGEF6, CDRT4, PALS2, DDX42, TTC7B, NEDD8-MDP1, SDF2L1, HSD17B14, BMERB1, WDR3,
SLC39A6, ADORA2A, RASGRP1, CARD8, TRIM37, NXPE3, SLC25A17, DDX52, TAF12, SRP19, CAVIN4, RBM18, ZBTB33, PSMG1, CCT8, DACT3, RABGGTB, ADH5, HECW2, GABARAPL1, SF3A1, SNORD37, C1R, SNORD58C, ATP6V0A1,
SYNE1, TEX2, LIMD2, HECTD3, CTPS1, SLAIN2, LOC643387, EID2, KLHL21, PPP2R5B, ZBTB17, TTC5, CPM, COL5A2, SNORD1A, NSF, NKRF, SEC14L1, AGO1, RIPOR3, KLF9, ZNF222, MACF1, TOR1AIP2, RPS3A,
LMBR1L, DMAC1, CUTALP, YJU2B, AIDA, PLXNB3, NHLH1, CPSF4L, CCDC91, MRPL51, NEDD8, ZNF180, FAM171A2, CAPZA1, CKMT2, NARF, KCND1, DPH5, PTOV1-AS1, SLC26A10P, THOC5, SKA2, GPRASP1, GSK3A, SOAT1,
POLR3D, SPATA17, LOC646999, ROBO1, SLC12A6, LOC648987, PTBP2, TBC1D25, MAST1, MTF2, FAM184A, CAPN3, MASP2, SNORA67, VPS37A, BNIP3, ADARB1, PYGL, TMEM169, PGS1, CD99, ZNF271P, RPL6, RUFY3, PIN1,
RECQL, ZDHHC18, DNAJC7, EIF3B, ZNF674-AS1, RASL10B, ZNF691, UTP18, DSE, CHRNB2, HECTD2, KATNBL1, HAPLN3, PRKACA, THEMIS2, PPP6R2, SRRD, DNAAF9, GPKOW, UTP14A, PDZD2, INTS13, TNC, ATG4C, NDUFAF8,
MIR1292, ARMCX3, FOSB, NME1-NME2, TTLL9, SIKE1, TUBB4A, KLHL27, EMC1, NGDN, CFAP20DC, ZNF697, FAAHP1, ZEB1, ANXA6, PFDN2, DDTL, CREB5, PTGS1, ZNF132, GLMN, FOXK2, STARD9, SSC5D, PDE6G,
ZNF512, SMARCE1, BOLA3-DT, ZSWIM8-AS1, BECN1, KCTD2, SFI1, WBP11, BRWD1, CEP85, NECAP1, RETREG3, SPON1, FBXO6, FNBP1, FAM229B, DDX20, THSD1, RNU7-1, PSMC4, HCLS1, CSNK1D, SPAG17, GEMIN7, ARMCX3-AS1,
GLIS3, TMEM59L, DNAH17, PSMG3, PPM1D, EMG1, CCDC57, SNORD4A, LRRC74BNL, FAN1, FUNDC2, AKAP3, ODF2L, ABCB7, B4GALNT1, SNORA55, POFUT2, LOC90784, BBS5, TBKBP1, ZNF326, TOR1AIP1, DYNLL2, ENTPD4, MTMR4,
EOLA2, CFAP45, TMUB2, RHCE, HIVEP3, KCNMB4, MCRIP1, SELENOK, AKT2, NDUFV3, GON4L, LRRC41, SRM, WIPI1, MRAP, GTF2B

Gene list: PA-TU-8988S
